Organism: Rattus norvegicus
Source: Gene Ontology annotations
Aspect: molecular function
Evidence codes: IBA biological aspect of ancestor; IDA direct assay; IEA electronic annotation; IMP mutant phenotype; IPI physical interaction; ISO sequence orthology; ISS sequence or structural similarity; TAS traceable author statement

Genes annotated directly (59):
- Abi2 (abl-interactor 2): contributes to, ISO
- Adcyap1r1 (ADCYAP receptor type I): enables, IDA PMID:11353814
- Als2 (alsin Rho guanine nucleotide exchange factor ALS2): enables, ISS; IBA; ISO
- Anxa2 (annexin A2): enables, IPI with Rab14 PMID:18332131
- Arhgap20: enables, TAS PMID:15234003
- Arhgdia (Rho GDP dissociation inhibitor alpha): enables, IPI with Rhoa PMID:17379756
- Arhgef7 (Rho guanine nucleotide exchange factor 7): contributes to, IPI with UniProtKB:Q13153, UniProtKB:Q9DE64 (has input UniProtKB:O93466) PMID:11950598
- Atp7a (ATPase copper transporting alpha): enables, IPI with Rac1 PMID:20671235
- Braf (B-Raf proto-oncogene, serine/threonine kinase): enables, IDA PMID:12138204
- Brk1 (BRICK1 subunit of SCAR/WAVE actin nucleating complex): contributes to, IEA; ISO
- C9orf72 (C9orf72, member of C9orf72-SMCR8 complex): enables, ISS; IEA; ISO
- Cdc42bpb (CDC42 binding protein kinase beta): enables, IDA PMID:9418861
- Chm (CHM Rab escort protein): enables, IDA PMID:15186776; IDA PMID:8513495; ISO
- Cyfip1 (cytoplasmic FMR1 interacting protein 1): contributes to, ISO | enables, IEA
- Dennd5a (DENN domain containing 5A): enables, IEA; IBA; ISO
- Dennd5b (DENN domain containing 5B): enables, IEA; IBA
- Dvl1 (dishevelled segment polarity protein 1): enables, IPI with Rac1 PMID:15608632
- Errfi1 (ERBB receptor feedback inhibitor 1): enables, IPI with RGD:730976 PMID:10749885
- Exph5 (exophilin 5): enables, IEA; ISS; ISO
- Farp1 (FERM, ARH/RhoGEF and pleckstrin domain protein 1): enables, IPI with UniProtKB:P63000 PMID:23209303
- Gdi1 (GDP dissociation inhibitor 1): enables, IPI with Rab3a PMID:12426384; IPI with Rab10 PMID:21856246; IPI with UniProtKB:P35281 PMID:21856246; IEA
- Gdi2 (GDP dissociation inhibitor 2): enables, IDA PMID:8188702; IEA
- Gga1 (golgi associated, gamma adaptin ear containing, ARF binding protein 1): enables, IEA; IBA; ISO
- Gga3 (golgi associated, gamma adaptin ear containing, ARF binding protein 3): enables, IEA; IBA; ISO
- Git1 (GIT ArfGAP 1): enables, IDA PMID:9826657; IBA
- Golga5 (golgin A5): enables, IDA PMID:12656988; ISO
- Gria1 (glutamate ionotropic receptor AMPA type subunit 1): enables, IPI with Rab4a PMID:17194442
- Hace1 (HECT domain and ankyrin repeat containing, E3 ubiquitin protein ligase 1): enables, ISS; IEA; ISO
- Itpka (inositol-trisphosphate 3-kinase A): enables, IDA PMID:19890013
- Llgl1 (LLGL scribble cell polarity complex component 1): enables, IPI with UniProtKB:P35281 PMID:21856246
- Map2k1 (mitogen activated protein kinase kinase 1): enables, IPI with RGD:730881 PMID:7935430
- Map3k11 (mitogen-activated protein kinase kinase kinase 11): enables, IPI with Cdc42 PMID:17161586
- Mfn2 (mitofusin 2): enables, IDA PMID:27997345
- Myo5b (myosin Vb): enables, IPI with Rab10 PMID:23770993; ISO
- Nckap1 (NCK-associated protein 1): contributes to, ISO
- Nsf (N-ethylmaleimide sensitive factor, vesicle fusing ATPase): enables, IPI with Rab4a PMID:11062069
- Nup153 (nucleoporin 153): enables, IPI with Ran PMID:19505478
- Nutf2 (nuclear transport factor 2): enables, IPI with Ran PMID:8918934; IPI with UniProtKB:P62826 PMID:9822603; ISO
- Pak1 (p21 (RAC1) activated kinase 1): contributes to, IEA; ISO
- Pex5l (peroxisomal biogenesis factor 5-like): enables, IPI with Rab8b PMID:11278749; ISO
- Pkn1 (protein kinase N1): enables, IEA; ISS; ISO
- Plce1 (phospholipase C, epsilon 1): enables, IDA PMID:11179219; ISO
- Prkaca (protein kinase cAMP-activated catalytic subunit alpha): enables, IPI with Rab13 PMID:23419316
- Rab7a (RAB7A, member RAS oncogene family): enables, IPI with Rac1 PMID:16040606
- Rabggta (Rab geranylgeranyltransferase subunit alpha): enables, IDA PMID:18756270; IPI with Rab7a PMID:18756270
- Rabggtb (Rab geranylgeranyltransferase subunit beta): enables, IDA PMID:18756270
- Rac1: enables, IPI with Rab7a PMID:16040606
- Ralbp1 (ralA binding protein 1): enables, IPI with Rala PMID:7623849; IEA; ISO
- Rangap1: enables, IDA PMID:8978815; ISO
- Rasgrf1 (RAS protein-specific guanine nucleotide-releasing factor 1): enables, IDA PMID:15798216
- Rims1 (regulating synaptic membrane exocytosis 1): enables, IPI with UniProtKB:P63011 (occurs in brain) PMID:16782817; IEA
- Rock1 (Rho-associated coiled-coil containing protein kinase 1): enables, IMP PMID:8816443; IEA
- Srgap2: enables, ISS; IEA; ISO
- Stx4 (syntaxin 4): enables, IPI with Rab4a PMID:11063739
- Tamalin (trafficking regulator and scaffold protein tamalin): enables, IDA PMID:11850456
- Vcl (vinculin): enables, IPI with Dlc1 PMID:15506980
- Vps4a (vacuolar protein sorting 4 homolog A): enables, IPI with Rnd2 PMID:11931639
- Wasf1 (WASP family member 1): contributes to, IEA; ISO
- Wdr44 (WD repeat domain 44): enables, IDA PMID:10464283; IEA; ISO

Genes annotated directly: enables, ISO (73):
- Acap2 (ArfGAP with coiled-coil, ankyrin repeat and PH domains 2)
- Afdn (afadin, adherens junction formation factor)
- Akap13 (A-kinase anchoring protein 13)
- Ap3m1 (adaptor related protein complex 3 subunit mu 1)
- Arhgef16 (Rho guanine nucleotide exchange factor 16)
- Bicd1 (BICD cargo adaptor 1)
- Bicd2 (BICD cargo adaptor 2)
- Bicdl1 (BICD family like cargo adaptor 1)
- Birc5 (baculoviral IAP repeat-containing 5)
- Cav1 (caveolin 1)
- Chml (CHM like Rab escort protein)
- Cib1 (calcium and integrin binding 1)
- Cimap3 (ciliary microtubule associated protein 3)
- Dapk3 (death-associated protein kinase 3)
- Dennd10 (DENN domain containing 10)
- Dgki (diacylglycerol kinase, iota)
- Dmxl2 (Dmx-like 2)
- Dnm1l (dynamin 1-like)
- Dock9 (dedicator of cytokinesis 9)
- Dvl3 (dishevelled segment polarity protein 3)
- Exoc2 (exocyst complex component 2)
- Exoc8 (exocyst complex component 8)
- Garre1 (granule associated Rac and RHOG effector 1)
- Hps6 (HPS6, biogenesis of lysosomal organelles complex 2 subunit 3)
- Kif16b (kinesin family member 16B)
- Kif3a (kinesin family member 3a)
- Kif3b (kinesin family member 3B)
- Lztr1 (leucine zipper like post translational regulator 1)
- Mapkap1 (MAPK associated protein 1)
- Mtmr7 (myotubularin related protein 7)
- Myo1c (myosin 1C)
- Myo5a (myosin VA)
- Myo9b (myosin IXb)
- Ncf2 (neutrophil cytosolic factor 2)
- Ndrg1 (N-myc downstream regulated 1)
- Net1 (neuroepithelial cell transforming 1)
- Nme4 (NME/NM23 nucleoside diphosphate kinase 4)
- Nox1 (NADPH oxidase 1)
- Noxa1 (NADPH oxidase activator 1)
- Npc1l1 (NPC1 like intracellular cholesterol transporter 1)
- Nxt1 (nuclear transport factor 2-like export factor 1)
- Ocrl (OCRL, inositol polyphosphate-5-phosphatase)
- Odf2 (outer dense fiber of sperm tails 2)
- Pak3 (p21 (RAC1) activated kinase 3)
- Pard6a (par-6 family cell polarity regulator alpha)
- Pex5 (peroxisomal biogenesis factor 5)
- Pfn1 (profilin 1)
- Picalm (phosphatidylinositol binding clathrin assembly protein)
- Pih1d2 (PIH1 domain containing 2)
- Ppp6r1 (protein phosphatase 6, regulatory subunit 1)
- Rab11fip3 (RAB11 family interacting protein 3)
- Rab34 (RAB34, member RAS oncogene family)
- Rabgap1l
- Raf1 (Raf-1 proto-oncogene, serine/threonine kinase)
- Ranbp3 (RAN binding protein 3)
- Rgl3 (ral guanine nucleotide dissociation stimulator like 3)
- Ric1 (RIC1 partner of RAB6A GEF complex)
- Rilp (Rab interacting lysosomal protein)
- Rnf152 (ring finger protein 152)
- Sgsm1
- Sh3bp4 (SH3-domain binding protein 4)
- Sike1 (suppressor of IKBKE 1)
- Slmap (sarcolemma associated protein)
- Tbc1d13 (TBC1 domain family, member 13)
- Tbc1d20 (TBC1 domain family, member 20)
- Tbc1d7 (TBC1 domain family, member 7)
- Tmem127 (transmembrane protein 127)
- Tsc2 (TSC complex subunit 2)
- Ulk1 (unc-51 like autophagy activating kinase 1)
- Unc13d (unc-13 homolog D)
- Usp6nl (USP6 N-terminal like)
- Xpo4 (exportin 4)
- Ybx3 (Y box binding protein 3)

Genes annotated directly: enables, IBA (16):
- Golga4 (golgin A4)
- Rinl (Ras and Rab interactor-like)
- Vps9d1 (VPS9 domain containing 1)
- Rilpl1 (Rab interacting lysosomal protein-like 1)
- Cdc42ep4 (CDC42 effector protein 4)
- Ehbp1l1 (EH domain binding protein 1-like 1)
- C3h15orf62 (similar to human chromosome 15 open reading frame 62)
- Rilpl2 (Rab interacting lysosomal protein-like 2)
- Cdc42ep1 (CDC42 effector protein 1)
- Dock2 (dedicator of cytokinesis 2)
- Kntc1 (kinetochore associated 1)
- Plekhg2 (pleckstrin homology and RhoGEF domain containing G2)
- Ehbp1 (EH domain binding protein 1)
- Dock3 (dedicator of cyto-kinesis 3)
- Dock5 (dedicator of cytokinesis 5)
- Git2 (GIT ArfGAP 2)

Genes annotated directly: enables, IEA (50):
- Rph3a (rabphilin 3A)
- Ipo11 (importin 11)
- Ipo13 (importin 13)
- Dennd1c (DENN domain containing 1C)
- Ipo5 (importin 5)
- Rims4 (regulating synaptic membrane exocytosis 4)
- Pkn3 (protein kinase N3)
- Cdc42se2
- Ralbp1l1 (ralA binding protein 1 like 1)
- Ipo8 (importin 8)
- Inf2 (inverted formin 2)
- Sytl4 (synaptotagmin-like 4)
- Pkn2 (protein kinase N2)
- Cdc42se1
- Xpot (exportin for tRNA)
- Tnpo1 (transportin 1)
- Rims3 (regulating synaptic membrane exocytosis 3)
- Yipf1 (Yip1 domain family, member 1)
- Rab11fip5 (RAB11 family interacting protein 5)
- Pot1b (protection of telomeres 1B)
- Rab11fip1 (RAB11 family interacting protein 1)
- Xpo7 (exportin 7)
- Xpo1 (exportin 1)
- Fmnl3 (formin-like 3)
- Rock2 (Rho-associated coiled-coil containing protein kinase 2)
- Ipo4 (importin 4)
- Cyfip2 (cytoplasmic FMR1 interacting protein 2)
- Ipo9 (importin 9)
- Sytl2 (synaptotagmin-like 2)
- Fmnl2 (formin-like 2)
- Diaph3 (diaphanous-related formin 3)
- Ipo7 (importin 7)
- Rims2 (regulating synaptic membrane exocytosis 2)
- Sytl5 (synaptotagmin-like 5)
- Rab11fip2 (RAB11 family interacting protein 2)
- Tnpo2 (transportin 2)
- Sytl1 (synaptotagmin-like 1)
- Sytl3 (synaptotagmin-like 3)
- Xpo6 (exportin 6)
- Cyria (CYFIP related Rac1 interactor A)
- Ralbp1l3 (ralA binding protein 1 like 3)
- Yipf2 (Yip1 domain family, member 2)
- Diaph2 (diaphanous-related formin 2)
- Cse1l (chromosome segregation 1 like)
- Rasgrp3 (RAS guanyl releasing protein 3)
- Kpnb1 (karyopherin subunit beta 1)
- Daam2 (dishevelled associated activator of morphogenesis 2)
- Ranbp17 (RAN binding protein 17)
- Rph3al (rabphilin 3A-like (without C2 domains))
- Daam1 (dishevelled associated activator of morphogenesis 1)

Genes annotated directly: enables, ISS; ISO (10):
- Sgsm3
- Rtkn (rhotekin)
- Eps8 (EGFR pathway substrate 8, signaling adaptor)
- Atp6ap1 (ATPase H+ transporting accessory protein 1)
- Rab3gap1
- Ngfr (nerve growth factor receptor)
- Arhgef2 (Rho/Rac guanine nucleotide exchange factor 2)
- Erc1 (ELKS/RAB6-interacting/CAST family member 1)
- Rab3ip (RAB3A interacting protein)
- Rapgef4 (Rap guanine nucleotide exchange factor 4)

Genes annotated directly: enables, IEA; ISO (73):
- Abca1 (ATP binding cassette subfamily A member 1)
- Ankfy1 (ankyrin repeat and FYVE domain containing 1)
- Ankrd27 (ankyrin repeat domain 27)
- Ap1g1 (adaptor related protein complex 1 subunit gamma 1)
- Arhgap1
- Arhgap44
- Arhgdib (Rho GDP dissociation inhibitor beta)
- Bicdl2 (BICD family like cargo adaptor 2)
- Coro1c (coronin 1C)
- Cyrib (CYFIP related Rac1 interactor B)
- Dennd1a (DENN domain containing 1A)
- Dennd1b (DENN domain containing 1B)
- Depdc5 (DEP domain containing 5, GATOR1 subcomplex subunit)
- Diaph1 (diaphanous-related formin 1)
- Dock10 (dedicator of cytokinesis 10)
- Dock11 (dedicator of cytokinesis 11)
- Dock7 (dedicator of cytokinesis 7)
- Drc4 (dynein regulatory complex subunit 4)
- Dvl2 (dishevelled segment polarity protein 2)
- Ect2 (epithelial cell transforming 2)
- Ehd1 (EH-domain containing 1)
- Evi5 (ecotropic viral integration site 5)
- Evi5l (ecotropic viral integration site 5-like)
- Exoc5 (exocyst complex component 5)
- Fgd1 (FYVE, RhoGEF and PH domain containing 1)
- Flna (filamin A)
- Fmnl1 (formin-like 1)
- Gga2 (golgi associated, gamma adaptin ear containing, ARF binding protein 2)
- Hps4 (HPS4, biogenesis of lysosomal organelles complex 3 subunit 2)
- Ift20 (intraflagellar transport 20)
- Iqgap1
- Iqgap2
- Iqgap3
- Lrrk2 (leucine-rich repeat kinase 2)
- Lsm2
- Mical1 (microtubule associated monooxygenase, calponin and LIM domain containing 1)
- Mlph (melanophilin)
- Mtss2 (MTSS I-BAR domain containing 2)
- Mycbp2 (MYC binding protein 2)
- Myrip (myosin VIIA and Rab interacting protein)
- Pak2 (p21 (RAC1) activated kinase 2)
- Pde6d (phosphodiesterase 6D)
- Prkch (protein kinase C, eta)
- Rab11fip4 (RAB11 family interacting protein 4)
- Rab29 (RAB29, member RAS oncogene family)
- Rabgap1
- Ranbp10 (RAN binding protein 10)
- Ranbp2 (RAN binding protein 2)
- Rap1a (RAP1A, member of RAS oncogene family)
- Rap1gap (Rap1 GTPase-activating protein)
- Rapgef6 (Rap guanine nucleotide exchange factor 6)
- Rassf1 (Ras association domain family member 1)
- Rbsn (rabenosyn, RAB effector)
- Rcc1 (regulator of chromosome condensation 1)
- Rgp1 (RGP1 partner of RAB6A GEF complex)
- Rhobtb3 (Rho-related BTB domain containing 3)
- Rnf41 (ring finger protein 41)
- Rptor (regulatory associated protein of MTOR, complex 1)
- Rusc2 (RUN and SH3 domain containing 2)
- Sgsm2
- Sod1 (superoxide dismutase 1)
- Sorl1 (sortilin related receptor 1)
- Srgap1
- Strip1 (striatin interacting protein 1)
- Strn3 (striatin 3)
- Tbc1d21 (TBC1 domain family, member 21)
- Tbc1d30 (TBC1 domain family, member 30)
- Tnfaip1 (TNF alpha induced protein 1)
- Tnpo3 (transportin 3)
- Usp33 (ubiquitin specific peptidase 33)
- Was (WASP actin nucleation promoting factor)
- Whamm (WASP homolog associated with actin, golgi membranes and microtubules)
- Xpo5 (exportin 5)

Genes annotated directly: enables, IBA; ISO (6):
Als2cl Cdc42ep2 Micall1 Micall2 Rab3gap2 Rin1

Genes annotated directly: enables, IBA; IEA; ISO (5):
- Dock4 (dedicator of cytokinesis 4)
- Rabgef1 (RAB guanine nucleotide exchange factor 1)
- Rangrf (RAN guanine nucleotide release factor)
- Rcc2 (regulator of chromosome condensation 2)
- Rin3 (Ras and Rab interactor 3)

Shown not to apply (2):
- Braf : enables, ISO
- Raf1 : enables, ISO

GO term: small GTPase binding
Binding to a small monomeric GTPase.
Identifier: GO:0031267
Parent terms: is a GTPase binding
